# ZNF579 (zinc finger protein 579)

Organism: Homo sapiens
Source: ChEA3 tissue library, liver
Content: genes co-expressed with the factor in samples of this tissue

Co-expressed genes (300):
ZNF865, SCAF1, MAP2K2, SH3GL1, KHSRP, BTBD2, FIZ1, CTB-50L17.10, ZNF282, TRIM28, U2AF2, SPINDOC, MAP3K10, PIK3R2, NACC1, CARM1, ZNF787, ARFGAP1, SAMD1, ZNF628, NELFB, CAPN15, GMEB2, SF3A2, MEX3D,
SETD1A, WIZ, GTF2F1, PPP1R37, MYPOP, TBC1D10B, SMARCA4, CSNK1G2, ARHGDIA, VARS1, PTBP1, MTA1, SNAPC4, DAPK3, MIER2, SRM, MBD3, STRN4, CIZ1, SOX12, ZNF777, GSK3A, CENPB, NAT14, LZTS2,
ATP13A1, BAG6, CACTIN, LONP1, ABHD16B, PIAS4, INTS1, RANBP3, GNB2, FBRSL1, PIP5K1C, MAP2K7, RPL28, PKN1, CPSF1, ENTREP3, DVL1, PAK4, RBM15B, ZMYND19, ARHGAP39, EHMT2, PPP6R1, AKT1S1, DHX37,
POLRMT, AP5Z1, CHERP, RABL6, PPP2R3B, KLF16, BICRA, ZNF503, DCAF15, B4GALT2, ERF, SBF1, GATAD2A, CRTC1, ZNF598, FOXP4, PTPN23, DDX49, NR2F6, ARHGEF18, DNAAF5, FBXL19, TIGD5, DVL2, TMEM250,
TSSK6, ATAD3A, ZDHHC8, SIRT6, APC2, SAMD4B, MICALL1, NCLN, NCKAP5L, SNX8, MED22, SCAMP4, TAF6, UBE2M, TRAF7, SGTA, DDA1, HSF1, PPP1R14B, TBKBP1, RAVER1, SSBP4, CCDC137, CIC, TMEM201,
AXIN1, CTBP1, TAOK2, ZNF358, DCTN1, FGD1, RPL8, HNRNPA0, REXO4, RABEP2, SENP3, RAB35, IRF2BP1, MED25, CDK16, AGAP3, SEPTIN9, HOMER3, PELP1, PPP1R12C, EIF3G, FBL, RASL10B, NELFA, SIN3B,
MYBBP1A, NDOR1, MED24, EIF3B, PCNX3, NSMF, PRRC2A, GTF2IRD1, ATXN2L, FBRS, RBM42, NOC2L, BOP1, SIX5, NCOR2, KRABD3, SCRIB, CSNK1D, CEP131, KIAA0930, CERS1, RAI1, ATP6V0C, TFE3, REXO1,
HCFC1, XAB2, DMWD, CAD, DDX54, ATAD3B, HNRNPUL1, GNA11, EPN1, PRPF19, DOHH, USP5, RPS6KA4, TEAD4, TTYH3, ATXN7L3, CAPN10, KIF7, CARD10, UPF1, COLGALT1, TRMT61A, RPTOR, KLC2, SCX,
TRIP10, SYMPK, SLC25A6, FAM171A2, DOT1L, DAZAP1, RNF44, ZBTB12, ASIC1, PLOD3, TLE5, PWWP2B, B3GALT6, CCDC97, SPATA2, TPD52L2, VPS18, CCDC102A, PRAG1, SMYD5, ANAPC2, GJD3, PNPLA6, PACS2, DHX30,
RPAP1, ABL1, FAM50A, ESS2, SART1, PRPF6, CUEDC1, CTDNEP1, BORCS8-MEF2B, HSD17B1, CBX4, EVI5L, MAPK3, PSMD3, LRFN4, MED26, SURF6, TNRC18, TRMT1, YKT6, PACS1, PITPNM1, MLLT1, SLX9, BRF1,
AP3D1, HMGXB3, ZNF580, RTEL1, CC2D1A, DVL3, CNOT3, POLD1, DHX34, SLC26A11, ANKRD13B, ZNF784, GTF3C5, LEMD2, FAAP100, BCAR1, ABCF1, PDAP1, RP11-958N24.1, PPAN-P2RY11, E4F1, RALY, TNPO2, CHMP4B, STK25,
DGKZ, RRP9, MAFG, MAP7D1, PRMT1, SLC12A9, ZNF219, C19orf47, FBXO46, SACK1H, MAN1B1, LAMA5, ENTR1, ZNF768, CTDP1, TCOF1, PRMT2IP, KIF1C, CBX2, MAZ, MINK1, INAFM1, KMT5C, UCKL1, SMARCB1
